Organism: Arabidopsis thaliana
Source: Gene Ontology annotations
Aspect: biological process
Evidence codes: IBA biological aspect of ancestor; IEA electronic annotation; IGI genetic interaction; IMP mutant phenotype; TAS traceable author statement

Genes annotated directly (7):
- ABCA9 (ABC2 homolog 11): involved in, IEA
- ABCG11 (white-brown complex-like protein): acts upstream of or within, TAS PMID:17951461
- ACBP3 (acyl-CoA-binding domain 3): acts upstream of or within, TAS PMID:16231156
- AT2G38550 (Transmembrane proteins 14C): acts upstream of or within, IGI with SGD:S000000245 PMID:31198959 | involved in, IBA
- AT2G48130 (Bifunctional inhibitor/lipid-transfer protein/seed storage 2S albumin superfamily protein): acts upstream of or within, IMP PMID:30242928
- AT3G57280 (Transmembrane proteins 14C): acts upstream of or within, IGI with SGD:S000000245 PMID:25646734 | involved in, IBA
- AT3G61680 (alpha/beta-Hydrolases superfamily protein): acts upstream of or within, IMP PMID:28687655

Genes annotated directly: involved in, IBA (5):
AT1G33265, AT1G50740, AT2G26240, AT3G20510, AT3G43520

Further genes annotated to more specific terms (6):
ABCD1 AT4G29070 PLA2-ALPHA PLA2-BETA PLA2-DELTA PLA2-GAMMA

GO term: fatty acid transport
The directed movement of fatty acids into, out of or within a cell, or between cells, by means of some agent such as a transporter or pore. Fatty acids are aliphatic monocarboxylic acids liberated from naturally occurring fats and oils by hydrolysis.
Identifier: GO:0015908
Parent terms: is a lipid transport; is a monocarboxylic acid transport
Child terms with annotated genes: long-chain fatty acid transport (6); fatty acid transmembrane transport (2)
